Organism: Homo sapiens
Source: Harmonizome dataset NURSA Protein Complexes
Set type: protein complex
Association: protein-protein complex associations by identification of protein in complex recovered using IP-MS
Measurement: protein complex by immuno-precipitation followed by mass spectrometry

Genes (241):
ABCA13, ACTG1, ACTG2, ALDOA, ANLN, API5, ARHGEF2, ATAD5, ATF7, BLM, CCAR2, CCDC88A, CCT2, CCT3, CCT4, CDC5L, CDC7, CEP83, CHD5, CHD8, CHTF18, CKAP5, CLASP1, CLASP2, CNOT1,
CNOT7, COPZ1, CPSF1, CPSF3, CPSF6, CPSF7, CSTA, DCD, DDB1, DDX17, DDX19A, DDX39A, DDX3Y, DDX46, DDX5, DDX52, DDX56, DIDO1, DMAP1, DNM2, DSG1, DSP, ECT2, EEF1A1, EEF1A2,
EFTUD2, EIF4A1, EIF4A2, EIF4A3, ELAVL1, ELOA, ELOC, ENO1, ENO3, EPRS1, EXOSC10, EXOSC2, FANCI, FIP1L1, FLNA, FTH1, GALR3, GAPDH, GATAD2B, GCN1, GIGYF2, GPI, GTF2I, GTF3C1, GTF3C3,
GTF3C5, HCFC1, HDAC1, HDLBP, HELLS, HNRNPD, HNRNPF, HNRNPK, HNRNPLL, HNRNPM, HNRNPU, HRNR, HSP90AA1, HSP90AB1, HSP90B1, HSPA1B, HSPA1L, HSPA2, HSPA5, HSPA6, HSPA8, HSPB1, HSPD1, HUWE1, IQGAP1,
JUNB, KIF23, KIFC1, LDHA, LDHB, LMNA, MAD1L1, MAGED2, MATR3, MCRS1, MKI67, MLH1, MSH2, MSH6, MTA2, MTPN, NACC1, NCOA5, NCOR2, NDRG1, NELFB, NELFCD, NFATC2IP, NIBAN2, NOLC1,
NONO, NPM1, NUCLEOLIN, NUDT21, NUMA1, NUP107, ORC6, OXSR1, PACSIN3, PARP1, PCBP1, PCBP2, PCBP3, PCMT1, PDCD10, PFN1, PGK1, PHGDH, PLIN3, PLOD3, POLD1, POLR1A, PPIA, PPP1CB, PRDX1,
PRDX6, PSMA5, PSMB5, PSME3, PTBP1, PUF60, RACGAP1, RAD50, RANGAP1, RAVER1, RBBP5, RBBP7, RBM25, RBM39, RCOR1, RFC1, RFC2, RFC3, RFC4, RFC5, RIF1, RPA1, RPL11, RPL8, RPLP0,
RPRD2, RPS14, RUVBL1, RUVBL2, SCAF8, SEC23A, SEC23B, SEC24A, SEC24B, SEPTIN2, SEPTIN9, SF3A1, SF3B3, SFPQ, SHC1, SIRT1, SMARCA4, SMARCA5, SMARCC2, SMARCE1, SMC1A, SMC2, SMC3, SMC4, SNRNP200,
SNRPA1, SNRPD3, SNU13, SYMPK, TAF5L, TARDBP, TBC1D22A, TCOF1, THSD1, TKT, TNPO2, TOP2A, TOPBP1, TPR, TPX2, TRIM28, TRIP13, TTF2, TTK, TUBA1C, TUBA3E, TUBB, TUBB2A, TUBB4B, TUBB6,
TUBB7P, U2AF1, UBA1, UBA52, VIM, WAPL, WDR82, WIZ, WRNIP1, XPO1, XRCC6, YWHAB, YWHAE, YWHAQ, ZC3H14, ZNF148

Gene set: BL3203 (SIRT1)
